# dipeptidase activity (GO:0016805)

Organism: Homo sapiens
Source: miEAA, GO Annotations indirect mature

microRNAs (97):
hsa-let-7a-5p, hsa-let-7b-5p, hsa-let-7c-5p, hsa-let-7d-5p, hsa-let-7e-5p, hsa-let-7f-5p, hsa-let-7g-5p, hsa-let-7i-5p, hsa-miR-122-5p, hsa-miR-1270, hsa-miR-1281, hsa-miR-129-5p, hsa-miR-1304-3p, hsa-miR-1343-3p, hsa-miR-139-3p, hsa-miR-143-5p, hsa-miR-155-5p, hsa-miR-181b-2-3p, hsa-miR-181b-3p, hsa-miR-190a-5p, hsa-miR-190b-5p, hsa-miR-193b-3p, hsa-miR-1976, hsa-miR-202-3p, hsa-miR-203a-3p,
hsa-miR-21-5p, hsa-miR-218-5p, hsa-miR-23a-5p, hsa-miR-23b-5p, hsa-miR-24-3p, hsa-miR-30a-5p, hsa-miR-3135b, hsa-miR-3190-5p, hsa-miR-335-5p, hsa-miR-340-3p, hsa-miR-3622b-5p, hsa-miR-3652, hsa-miR-3664-5p, hsa-miR-379-3p, hsa-miR-380-3p, hsa-miR-3926, hsa-miR-411-3p, hsa-miR-4279, hsa-miR-4294, hsa-miR-4307, hsa-miR-4420, hsa-miR-4430, hsa-miR-4458, hsa-miR-4485-5p, hsa-miR-4495,
hsa-miR-4500, hsa-miR-4517, hsa-miR-4531, hsa-miR-4639-3p, hsa-miR-4684-5p, hsa-miR-4722-3p, hsa-miR-4760-5p, hsa-miR-4772-3p, hsa-miR-4786-5p, hsa-miR-493-3p, hsa-miR-498-5p, hsa-miR-504-3p, hsa-miR-515-5p, hsa-miR-519e-5p, hsa-miR-526b-5p, hsa-miR-539-5p, hsa-miR-548ao-5p, hsa-miR-548ax, hsa-miR-548s, hsa-miR-5583-3p, hsa-miR-5585-5p, hsa-miR-5693, hsa-miR-5698, hsa-miR-580-3p, hsa-miR-6084,
hsa-miR-620, hsa-miR-629-3p, hsa-miR-6499-3p, hsa-miR-653-3p, hsa-miR-660-3p, hsa-miR-6727-3p, hsa-miR-6742-3p, hsa-miR-6747-3p, hsa-miR-6783-3p, hsa-miR-6791-3p, hsa-miR-6792-5p, hsa-miR-6794-3p, hsa-miR-6827-3p, hsa-miR-6829-3p, hsa-miR-6852-5p, hsa-miR-718, hsa-miR-7850-5p, hsa-miR-8061, hsa-miR-889-3p, hsa-miR-891b, hsa-miR-939-3p, hsa-miR-98-5p
